megalencephalic leukoencephalopathy with subcortical cysts 2A
Rattus norvegicus, Rat Genome Database disease ontology annotations

A megalencephalic leukoencephalopathy with subcortical cysts characterized by infantile-onset macrocephaly and later onset of motor deterioration, with ataxia and spasticity, seizures, cognitive decline of variable severity, white matter abnormalities, including swelling of the cerebral white matter and subcortical cysts that has material basis in homozygous or compound heterozygous mutation in the HEPACAM gene on chromosome 11q24.

Identifier: DOID:0080318
Synonyms: MLC2A
Parent terms: is a autosomal recessive disease; is a megalencephalic leukoencephalopathy with subcortical cysts
Evidence codes: ISO sequence orthology

Genes annotated directly (1):
- Hepacam (hepatic and glial cell adhesion molecule): ISO from OMIM; ISO from ClinVar PMID:21419380
